# L-ascorbic acid metabolic process

Organism: Canis lupus familiaris
Source: Gene Ontology annotations
Aspect: biological process
Evidence codes: IBA biological aspect of ancestor; IEA electronic annotation

The chemical reactions and pathways involving L-ascorbic acid, (2R)-2-[(1S)-1,2-dihydroxyethyl]-4-hydroxy-5-oxo-2,5-dihydrofuran-3-olate; L-ascorbic acid is vitamin C and has co-factor and anti-oxidant activities in many species.

Genes annotated directly (2):
- GSTO1 (glutathione S-transferase omega 1): involved in, IEA
- GSTO2 (glutathione S-transferase omega 2): involved in, IBA; IEA

Further genes annotated to more specific terms (2):
- GULO (gulonolactone (L-) oxidase)
- RGN (regucalcin)

Identifier: GO:0019852
Synonyms: ascorbate metabolic process; ascorbate metabolism; L-ascorbic acid metabolism; vitamin C metabolic process; vitamin C metabolism
Parent terms: is a monosaccharide metabolic process; is a carboxylic acid metabolic process; is a lactone metabolic process
Child terms with annotated genes: L-ascorbic acid biosynthetic process (2)
